Organism: Homo sapiens
Source: miEAA, miRTarBase mature

microRNAs (52):
hsa-miR-3179, hsa-miR-5196-5p, hsa-miR-1914-3p, hsa-miR-6783-5p, hsa-miR-4271, hsa-miR-4446-3p, hsa-miR-593-3p, hsa-miR-6738-5p, hsa-miR-504-3p, hsa-miR-3661, hsa-miR-363-5p, hsa-miR-5006-3p, hsa-miR-3921, hsa-miR-5194, hsa-miR-4651, hsa-miR-26b-5p, hsa-miR-4659a-3p, hsa-miR-4725-3p, hsa-miR-6886-5p, hsa-miR-6836-5p, hsa-miR-4659b-3p, hsa-miR-4747-5p, hsa-miR-5584-3p, hsa-miR-301a-5p, hsa-miR-146a-3p,
hsa-miR-100-5p, hsa-miR-6077, hsa-miR-7113-5p, hsa-miR-623, hsa-miR-218-5p, hsa-miR-6782-5p, hsa-miR-4685-5p, hsa-miR-92a-3p, hsa-miR-4656, hsa-miR-631, hsa-miR-204-5p, hsa-miR-4539, hsa-miR-301b-5p, hsa-miR-122-5p, hsa-miR-3202, hsa-miR-93-3p, hsa-miR-6880-5p, hsa-miR-6832-3p, hsa-miR-6745, hsa-miR-608, hsa-miR-6875-3p, hsa-miR-6132, hsa-miR-4653-5p, hsa-miR-6837-5p, hsa-miR-6780b-5p,
hsa-miR-211-5p, hsa-miR-4755-5p

microRNA set: MAFG
